Organism: Homo sapiens
Source: TFLink, small-scale evidence

Targets (2):
- DMPK (DM1 protein kinase): inferred by curator [TRRUST]; PMID 21637295, 29087512
- NCOR2 (nuclear receptor corepressor 2): inferred by curator [TRRUST]; PMID 11331609, 29087512

Transcription factor: SPEN (spen family transcriptional repressor)
